Organism: Homo sapiens
Source: miEAA, Published Immune cells mature

microRNAs (219):
hsa-let-7a-5p, hsa-let-7b-3p, hsa-let-7b-5p, hsa-let-7c-5p, hsa-let-7d-5p, hsa-let-7e-5p, hsa-let-7f-1-3p, hsa-let-7f-5p, hsa-let-7g-5p, hsa-let-7i-5p, hsa-miR-100-5p, hsa-miR-101-3p, hsa-miR-103a-3p, hsa-miR-106b-5p, hsa-miR-107, hsa-miR-1202, hsa-miR-1207-5p, hsa-miR-1225-3p, hsa-miR-1225-5p, hsa-miR-1227-3p, hsa-miR-1228-3p, hsa-miR-1234-3p, hsa-miR-1237-3p, hsa-miR-1238-3p, hsa-miR-1246,
hsa-miR-1249-3p, hsa-miR-125a-3p, hsa-miR-125a-5p, hsa-miR-125b-5p, hsa-miR-126-3p, hsa-miR-1260a, hsa-miR-1260b, hsa-miR-1268a, hsa-miR-1271-5p, hsa-miR-1275, hsa-miR-128-3p, hsa-miR-1281, hsa-miR-1288-3p, hsa-miR-129-1-3p, hsa-miR-129-2-3p, hsa-miR-1305, hsa-miR-130b-3p, hsa-miR-139-3p, hsa-miR-140-3p, hsa-miR-140-5p, hsa-miR-141-3p, hsa-miR-142-3p, hsa-miR-142-5p, hsa-miR-144-3p, hsa-miR-146a-5p,
hsa-miR-146b-5p, hsa-miR-148a-3p, hsa-miR-148b-3p, hsa-miR-149-5p, hsa-miR-150-3p, hsa-miR-150-5p, hsa-miR-151a-5p, hsa-miR-1539, hsa-miR-155-5p, hsa-miR-15a-5p, hsa-miR-15b-5p, hsa-miR-16-2-3p, hsa-miR-16-5p, hsa-miR-17-3p, hsa-miR-17-5p, hsa-miR-181a-5p, hsa-miR-181b-5p, hsa-miR-181c-5p, hsa-miR-181d-5p, hsa-miR-1825, hsa-miR-185-5p, hsa-miR-186-5p, hsa-miR-18a-5p, hsa-miR-18b-5p, hsa-miR-191-3p,
hsa-miR-1914-3p, hsa-miR-1915-3p, hsa-miR-192-5p, hsa-miR-193b-3p, hsa-miR-194-5p, hsa-miR-195-5p, hsa-miR-197-3p, hsa-miR-1973, hsa-miR-199a-3p, hsa-miR-19a-3p, hsa-miR-19b-3p, hsa-miR-200c-3p, hsa-miR-20a-3p, hsa-miR-20a-5p, hsa-miR-20b-5p, hsa-miR-21-3p, hsa-miR-21-5p, hsa-miR-210-3p, hsa-miR-2116-3p, hsa-miR-212-3p, hsa-miR-215-5p, hsa-miR-22-3p, hsa-miR-221-3p, hsa-miR-222-3p, hsa-miR-223-3p,
hsa-miR-23a-3p, hsa-miR-23b-3p, hsa-miR-23c, hsa-miR-24-3p, hsa-miR-25-3p, hsa-miR-26a-5p, hsa-miR-26b-3p, hsa-miR-26b-5p, hsa-miR-27a-3p, hsa-miR-27b-3p, hsa-miR-28-5p, hsa-miR-2861, hsa-miR-296-5p, hsa-miR-29a-3p, hsa-miR-29b-1-5p, hsa-miR-29b-3p, hsa-miR-29c-3p, hsa-miR-29c-5p, hsa-miR-301a-3p, hsa-miR-30b-5p, hsa-miR-30c-5p, hsa-miR-30d-5p, hsa-miR-30e-3p, hsa-miR-30e-5p, hsa-miR-31-3p,
hsa-miR-31-5p, hsa-miR-3125, hsa-miR-3162-5p, hsa-miR-3180-5p, hsa-miR-3195, hsa-miR-3196, hsa-miR-3198, hsa-miR-32-5p, hsa-miR-320a-3p, hsa-miR-320b, hsa-miR-320c, hsa-miR-320d, hsa-miR-320e, hsa-miR-324-3p, hsa-miR-331-3p, hsa-miR-335-5p, hsa-miR-339-5p, hsa-miR-33a-5p, hsa-miR-33b-3p, hsa-miR-342-3p, hsa-miR-342-5p, hsa-miR-34a-5p, hsa-miR-361-3p, hsa-miR-361-5p, hsa-miR-3614-5p,
hsa-miR-362-3p, hsa-miR-363-3p, hsa-miR-3651, hsa-miR-365a-3p, hsa-miR-3665, hsa-miR-3679-3p, hsa-miR-3679-5p, hsa-miR-374a-5p, hsa-miR-374b-5p, hsa-miR-374c-5p, hsa-miR-378a-3p, hsa-miR-3907, hsa-miR-423-3p, hsa-miR-423-5p, hsa-miR-424-5p, hsa-miR-425-3p, hsa-miR-425-5p, hsa-miR-4257, hsa-miR-4261, hsa-miR-4270, hsa-miR-4281, hsa-miR-4284, hsa-miR-4286, hsa-miR-4291, hsa-miR-4299,
hsa-miR-4306, hsa-miR-4310, hsa-miR-4312, hsa-miR-4313, hsa-miR-4323, hsa-miR-451a, hsa-miR-454-3p, hsa-miR-484, hsa-miR-486-5p, hsa-miR-487b-3p, hsa-miR-494-3p, hsa-miR-505-3p, hsa-miR-513a-5p, hsa-miR-513b-5p, hsa-miR-532-5p, hsa-miR-550a-5p, hsa-miR-563, hsa-miR-564, hsa-miR-572, hsa-miR-574-3p, hsa-miR-574-5p, hsa-miR-575, hsa-miR-590-5p, hsa-miR-625-5p, hsa-miR-634,
hsa-miR-638, hsa-miR-642b-3p, hsa-miR-652-3p, hsa-miR-660-5p, hsa-miR-664a-3p, hsa-miR-7-1-3p, hsa-miR-7-5p, hsa-miR-762, hsa-miR-766-3p, hsa-miR-769-5p, hsa-miR-874-3p, hsa-miR-92a-3p, hsa-miR-93-5p, hsa-miR-933, hsa-miR-939-5p, hsa-miR-940, hsa-miR-95-3p, hsa-miR-98-5p, hsa-miR-99a-5p

microRNA set: CD3 expressed
